Life stage: 11-15 days post-L4 adult hermaphrodite Ce
Species: Caenorhabditis elegans
Database: WormBase development annotations
Description: At 20 Centigrade: 11-15 days after L4-adult molt. 14-18 days after first cleavage.
Identifier: WBls:0000074
Parent terms: is a occurrent; is a C. elegans life stage occurring during adulthood; part of adult hermaphrodite Ce

Genes expressed at this stage (2):
- mir-228 (ncRNA): WBPaper00045768
- unc-104 (Kinesin-like protein unc-104): WBPaper00049242
